# nucleosome assembly

Organism: Rattus norvegicus
Source: Gene Ontology annotations
Aspect: biological process
Evidence codes: IBA biological aspect of ancestor; IEA electronic annotation; ISO sequence orthology; ISS sequence or structural similarity

The aggregation, arrangement and bonding together of a nucleosome, the beadlike structural units of eukaryotic chromatin composed of histones and DNA.

Genes annotated directly (15):
- Asf1a (anti-silencing function 1A histone chaperone): acts upstream of or within, ISO | involved in, ISO
- Asf1b (anti-silencing function 1B histone chaperone): acts upstream of or within, ISO
- Chaf1b (chromatin assembly factor 1 subunit B): involved in, IBA
- Grwd1 (glutamate-rich WD repeat containing 1): involved in, ISS; ISO
- H2bc1 (H2B clustered histone 1): acts upstream of or within, ISO | involved in, ISS; IEA; ISO
- Mcm2 (minichromosome maintenance complex component 2): acts upstream of or within, ISO
- Naa60 (N(alpha)-acetyltransferase 60, NatF catalytic subunit): involved in, ISS; ISO
- Nap1l1 (nucleosome assembly protein 1-like 1): involved in, IEA; IBA
- Nap1l3 (nucleosome assembly protein 1-like 3): involved in, IEA; IBA
- Nap1l4 (nucleosome assembly protein 1-like 4): involved in, IEA; ISS; IBA; ISO
- Nap1l6 (nucleosome assembly protein 1 like 6): involved in, IEA; IBA
- Padi4 (peptidyl arginine deiminase 4): involved in, ISS; ISO
- Smyd3 (SET and MYND domain containing 3): acts upstream of or within, ISO
- Sox9 (SRY-box transcription factor 9): involved in, ISS; IEA; ISO
- Spty2d1 (SPT2 chromatin protein domain containing 1): involved in, IBA; IEA; ISO

Genes annotated directly: involved in, IEA (29):
H1f0 H1f1 H1f10 H1f2 H1f4 H1f5 H1f6 H1f8 H4f3 Hils1 Hp1bp3 Kat6a Kat6b LOC317165 Macroh2a1 Macroh2a2 Nap1l2 Nap1l5 Set Setl1 Setl2 Setsip Shprh Tspy1 Tspy26
Tspyl1 Tspyl2 Tspyl4 Tspyl5

Genes annotated directly: involved in, IBA; ISO (8):
- H3c1 (H3 clustered histone 1)
- H3c10 (H3 clustered histone 10)
- H4c1 (H4 clustered histone 1)
- H4c14 (H4 clustered histone 14)
- H4c8 (H4 clustered histone 8)
- H4cl1 (histone H4C like 1)
- Hist1h2ao (histone cluster 1, H2ao)
- Hist1h3b (histone cluster 1, H3b)

Genes annotated directly: involved in, ISO (16):
Baz1a, Chrac1, Dnajc9, H3c13, H3c15, H3f3a, H3f3b, H3f3l1, Hmgb1, Hmgb2, Hmgb2l1, Hmgb2l2, LOC120097727, Nasp, Npm1, Pole3

Genes annotated directly: involved in, IEA; ISO (4):
- H2ab2 (H2A.B variant histone 2)
- Rsf1 (remodeling and spacing factor 1)
- Sart3 (spliceosome associated factor 3, U4/U6 recycling protein)
- Smarca5 (SNF2 related chromatin remodeling ATPase 5)

Identifier: GO:0006334
Synonyms: nucleosome modeling
Parent terms: is a nucleosome organization; is a protein-DNA complex assembly; part of chromatin organization
